Organism: Homo sapiens
Source: Harmonizome dataset DISEASES Experimental Gene-Disease Association Evidence Scores
Set type: disease
Association: gene-disease associations by integrating evidence from experimental studies
Measurement: genetic association by data aggregation from genome-wide association and other genetic association studies

Genes (17):
BLK, ITPKC, HLA-DOB, FCGR2A, MIA, CENPU, CD40, TECRL, MED30, NAALADL2, DAB1, PELI1, ZFHX3, IGHV2-70, BTBD1, MRPS22, PPM1L

Gene list: polyarteritis nodosa
